WDR83 (Homo sapiens): relations recorded in curated interaction databases

WDR83 interacts with AQR (IntAct/BioGRID) [PMID 22365833, 26186194, 28514442, 33961781]; ARHGEF17 (IntAct/BioGRID) [PMID 26186194, 28514442, 33961781]; ARHGEF2 (IntAct/BioGRID) [PMID 26186194, 28514442, 33961781]; ATG16L1 (BioGRID) [PMID 30196744]; ATXN1 (IntAct) [PMID 32814053]; AURKAIP1 (IntAct/BioGRID) [PMID 28514442, 33961781]; BAG2 (IntAct/BioGRID) [PMID 22365833]; BAG6 (IntAct/BioGRID) [PMID 26496610]; BCAS2 (BioGRID) [PMID 33961781, 34133714]; BCL6 (IntAct/BioGRID) [PMID 32296183]; BICD1 (BioGRID) [PMID 28718761]; BNIP5 (BioGRID) [PMID 33961781]; BUD31 (IntAct/BioGRID) [PMID 26186194, 28514442, 33961781]; CC2D2A (IntAct/BioGRID) [PMID 26638075]; CCDC12 (IntAct/BioGRID) [PMID 26186194, 28514442, 33961781]; CCT2 (IntAct/BioGRID) [PMID 26186194, 28514442, 33961781]; CCT3 (IntAct/BioGRID) [PMID 26186194, 28514442, 33961781]; CCT4 (IntAct/BioGRID) [PMID 26186194, 28514442, 33961781]; CCT5 (IntAct/BioGRID) [PMID 28514442, 33961781]; CCT6A (IntAct/BioGRID) [PMID 26186194, 28514442, 33961781]; CCT6B (IntAct/BioGRID) [PMID 26186194, 28514442, 33961781]; CCT7 (IntAct/BioGRID) [PMID 26186194, 28514442, 33961781]; CCT8 (BioGRID) [PMID 26186194, 33961781]; CDC40 (IntAct/BioGRID) [PMID 26186194, 28514442, 33961781]; CDC5L (IntAct/BioGRID) [PMID 26186194, 28514442, 33961781].
WDR83 interacts with CENATAC (IntAct/BioGRID) [PMID 26186194, 28514442, 33961781]; CEP104 (IntAct/BioGRID) [PMID 26638075]; CEP120 (IntAct/BioGRID) [PMID 26638075]; CEP128 (IntAct/BioGRID) [PMID 26638075]; CEP135 (IntAct/BioGRID) [PMID 26638075]; CEP152 (IntAct/BioGRID) [PMID 26638075]; CEP162 (IntAct/BioGRID) [PMID 26638075]; CEP19 (IntAct/BioGRID) [PMID 26638075]; CEP290 (IntAct/BioGRID) [PMID 26638075]; CEP43 (IntAct/BioGRID) [PMID 26638075]; CEP44 (IntAct/BioGRID) [PMID 26638075]; CEP89 (IntAct/BioGRID) [PMID 26638075]; CEP97 (IntAct/BioGRID) [PMID 26638075]; CFAP410 (BioGRID) [PMID 33961781]; CNTRL (IntAct/BioGRID) [PMID 26638075]; COL26A1 (IntAct) [PMID 32814053]; CRB3 (BioGRID) [PMID 23439680]; CRK (IntAct/BioGRID) [PMID 25814554, 35044719]; CRNKL1 (IntAct/BioGRID) [PMID 26186194, 28514442, 33961781]; CRYAA (BioGRID) [PMID 24453475]; CUX1 (IntAct/BioGRID) [PMID 26186194, 28514442, 33961781]; CWF19L2 (IntAct/BioGRID) [PMID 26186194, 28514442, 33961781]; CYTH3 (BioGRID) [PMID 26186194, 33961781]; DACH1 (IntAct/BioGRID) [PMID 28514442, 33961781]; DAZL (BioGRID) [PMID 33961781].
WDR83 interacts with DCAF13 (IntAct/BioGRID) [PMID 26186194, 28514442, 33961781]; DDX23 (BioGRID) [PMID 34079125]; DDX39A (BioGRID) [PMID 32393512]; DHX35 (IntAct/BioGRID) [PMID 26186194, 28514442, 33961781]; DHX8 (BioGRID) [PMID 34079125]; DMWD (IntAct) [PMID 32814053]; DNAJB6 (IntAct) [PMID 32814053]; DNAJC17 (BioGRID) [PMID 33961781]; DNALI1 (IntAct) [PMID 32814053]; DPYSL2 (IntAct/BioGRID) [PMID 26186194, 28514442, 33961781]; DVL3 (IntAct/BioGRID) [PMID 28514442, 33961781]; EAPP (IntAct/BioGRID) [PMID 26186194, 28514442, 33961781]; ECD (IntAct/BioGRID) [PMID 28514442, 33961781]; EFTUD2 (BioGRID) [PMID 33961781]; EGLN3 (HPRD) [PMID 16407229]; EIF4E2 (IntAct/BioGRID) [PMID 26186194, 28514442, 33961781]; EPPK1 (BioGRID) [PMID 33961781]; EXO1 (IntAct/BioGRID) [PMID 26186194, 28514442, 33961781]; EXOSC1 (BioGRID) [PMID 34133714]; FAM124B (IntAct/BioGRID) [PMID 32296183]; FBF1 (IntAct/BioGRID) [PMID 26638075]; FLNA (IntAct) [PMID 32814053]; FRMD4A (IntAct/BioGRID) [PMID 26186194, 28514442, 33961781]; FRS3 (IntAct/BioGRID) [PMID 32296183]; GFAP (IntAct) [PMID 32814053].
WDR83 interacts with GIGYF1 (IntAct/BioGRID) [PMID 28514442, 33961781]; GIGYF2 (IntAct/BioGRID) [PMID 26186194, 28514442]; GNE (IntAct/BioGRID) [PMID 32296183]; GPATCH1 (IntAct/BioGRID) [PMID 26186194, 28514442, 33961781]; GPKOW (IntAct/BioGRID) [PMID 22365833]; GPSM1 (IntAct/BioGRID) [PMID 26186194, 28514442, 33961781]; GTSE1 (BioGRID) [PMID 34133714]; HECTD1 (BioGRID) [PMID 29511261]; HNRNPH2 (IntAct/BioGRID) [PMID 22365833]; HOOK2 (IntAct) [PMID 34882091]; HOOK3 (BioGRID) [PMID 28718761]; HOXA1 (IntAct/BioGRID) [PMID 32296183]; HSPB1 (IntAct/BioGRID) [PMID 22365833, 32814053]; ISY1 (IntAct/BioGRID) [PMID 26186194, 28514442, 33961781]; JPH3 (IntAct) [PMID 32814053]; JUN (IntAct) [PMID 25609649]; KCMF1 (BioGRID) [PMID 29511261]; KCTD3 (IntAct/BioGRID) [PMID 26186194, 28514442, 33961781]; KCTD9 (IntAct/BioGRID) [PMID 32296183]; KDM1A (IntAct/BioGRID) [PMID 23455924]; KEAP1 (IntAct/BioGRID) [PMID 25416956, 31515488, 32296183]; KIAA0753 (IntAct/BioGRID) [PMID 26638075]; KIAA1143 (IntAct/BioGRID) [PMID 28514442, 33961781]; KIAA1671 (IntAct/BioGRID) [PMID 26186194, 28514442, 33961781]; KIF1B (IntAct) [PMID 32814053].
WDR83 interacts with KLF11 (IntAct) [PMID 32814053]; LAMTOR3 (BioGRID) [PMID 15118098]; LCA5 (IntAct/BioGRID) [PMID 26638075]; LONRF1 (IntAct/BioGRID) [PMID 32296183]; LSM3 (IntAct/BioGRID) [PMID 22365833]; MAP2K1 (BioGRID) [PMID 15118098]; MAP2K2 (BioGRID) [PMID 15118098]; MAPK1 (BioGRID) [PMID 15118098]; MAPK3 (BioGRID) [PMID 15118098]; MDN1 (BioGRID) [PMID 33961781]; MPRIP (IntAct/BioGRID) [PMID 26186194, 28514442]; MTCL1 (BioGRID) [PMID 33961781]; NDUFV2 (IntAct) [PMID 32814053]; NEK1 (IntAct/BioGRID) [PMID 26186194, 28514442, 33961781]; NET1 (IntAct/BioGRID) [PMID 26186194, 28514442, 33961781]; NIN (IntAct/BioGRID) [PMID 26638075, 28718761]; NINL (IntAct/BioGRID) [PMID 26638075]; NKAPD1 (IntAct/BioGRID) [PMID 28514442, 33961781]; NOXA1 (IntAct/BioGRID) [PMID 32296183]; NPHP1 (IntAct/BioGRID) [PMID 26638075]; NUMA1 (IntAct/BioGRID) [PMID 26186194, 28514442, 33961781]; ODF2 (IntAct/BioGRID) [PMID 26638075]; OFD1 (IntAct/BioGRID) [PMID 26638075]; PABIR2 (IntAct/BioGRID) [PMID 26186194, 28514442, 33961781]; PARD6A (BioGRID) [PMID 23439680].
WDR83 interacts with PARD6B (BioGRID) [PMID 23439680]; PARD6G (BioGRID) [PMID 23439680]; PCBP2 (IntAct/BioGRID) [PMID 22365833]; PCM1 (IntAct/BioGRID) [PMID 26638075]; PIKFYVE (IntAct/BioGRID) [PMID 26186194, 28514442, 33961781]; PPIE (IntAct/BioGRID) [PMID 26186194, 28514442, 33961781]; PPIL1 (IntAct/BioGRID) [PMID 22365833, 33961781]; PPP1R13L (IntAct/BioGRID) [PMID 26186194, 28514442, 33961781]; PRKAB2 (IntAct/BioGRID) [PMID 32296183]; PRKAG2 (IntAct/BioGRID) [PMID 26186194, 28514442, 33961781]; PRPF19 (IntAct/BioGRID) [PMID 28514442, 33961781]; PRPF8 (IntAct/BioGRID) [PMID 22365833]; PRPS1 (IntAct) [PMID 32814053]; PSMG2 (IntAct/BioGRID) [PMID 26186194, 28514442, 33961781]; PTK2 (BioGRID) [PMID 34079125]; PYHIN1 (BioGRID) [PMID 28077445]; RACK1 (IntAct/BioGRID) [PMID 22365833]; RAF1 (BioGRID) [PMID 15118098, 36244648]; RBM15B (IntAct/BioGRID) [PMID 26186194, 28514442, 33961781]; RET (BioGRID) [PMID 26638075]; RIMS4 (IntAct/BioGRID) [PMID 26186194, 28514442, 33961781]; RNF11 (IntAct) [PMID 32814053]; RNF187 (IntAct/BioGRID) [PMID 26186194, 28514442, 33961781]; RP2 (IntAct/BioGRID) [PMID 27173435]; RPGRIP1 (IntAct/BioGRID) [PMID 26638075].
WDR83 interacts with RPGRIP1L (IntAct/BioGRID) [PMID 26638075]; SAP30BP (IntAct/BioGRID) [PMID 22365833]; SF1 (IntAct/BioGRID) [PMID 22365833]; SF3B4 (IntAct/BioGRID) [PMID 22365833]; SGO2 (IntAct/BioGRID) [PMID 26186194, 28514442, 33961781]; SH2B2 (IntAct/BioGRID) [PMID 26186194, 28514442, 33961781]; SHKBP1 (IntAct/BioGRID) [PMID 26186194, 28514442, 33961781]; SIPA1L1 (IntAct/BioGRID) [PMID 26186194, 28514442, 33961781]; SIPA1L3 (IntAct/BioGRID) [PMID 26186194, 28514442, 33961781]; SLIRP (BioGRID) [PMID 26186194]; SNRNP40 (BioGRID) [PMID 33961781]; SNRPC (IntAct/BioGRID) [PMID 22365833]; SNRPD3 (BioGRID) [PMID 33961781]; SNRPE (IntAct/BioGRID) [PMID 28514442, 33961781]; SNRPF (IntAct/BioGRID) [PMID 28514442, 33961781]; SNRPG (BioGRID) [PMID 28514442, 33961781]; SNRPGP15 (IntAct) [PMID 28514442]; SNRPN (IntAct/BioGRID) [PMID 28514442, 33961781]; SNW1 (IntAct/BioGRID) [PMID 26186194, 28514442, 33961781]; SP7 (IntAct/BioGRID) [PMID 35140242]; SPATA6 (BioGRID) [PMID 33961781]; SPRED1 (IntAct) [PMID 32814053]; SRSF8 (BioGRID) [PMID 34133714]; SSX2IP (IntAct/BioGRID) [PMID 26638075]; STAU1 (BioGRID) [PMID 36232890].
WDR83 interacts with STIL (IntAct/BioGRID) [PMID 26638075]; SYF2 (IntAct/BioGRID) [PMID 26186194, 28514442, 33961781]; TAB1 (BioGRID) [PMID 33961781]; TARDBP (IntAct) [PMID 32814053]; TARS2 (BioGRID) [PMID 33961781]; TBC1D3 (IntAct/BioGRID) [PMID 26186194, 28514442]; TBC1D3B (BioGRID) [PMID 33961781]; TBC1D3C (IntAct) [PMID 28514442]; TBC1D3F (BioGRID) [PMID 33961781]; TBRG4 (BioGRID) [PMID 33961781]; TCP1 (IntAct/BioGRID) [PMID 26186194, 28514442, 33961781]; TFAP2C (IntAct) [PMID 24835590]; TLK2 (IntAct) [PMID 33323470]; TLX3 (IntAct/BioGRID) [PMID 32296183]; TOE1 (IntAct/BioGRID) [PMID 22365833]; TSSC4 (IntAct/BioGRID) [PMID 26186194, 28514442, 33961781]; TTR (IntAct) [PMID 32814053]; UBB (IntAct/BioGRID) [PMID 26186194, 28514442, 33961781]; UBE2O (BioGRID) [PMID 36273042]; UBL5 (IntAct/BioGRID) [PMID 22365833]; USB1 (IntAct/BioGRID) [PMID 26186194, 28514442, 33961781]; VAC14 (IntAct/BioGRID) [PMID 32296183]; WBP4 (IntAct/BioGRID) [PMID 28838205]; WFS1 (IntAct) [PMID 32814053]; XAB2 (IntAct/BioGRID) [PMID 26186194, 28514442, 33961781].
WDR83 interacts with YJU2 (IntAct/BioGRID) [PMID 26186194, 28514442, 33961781]; ZBTB49 (BioGRID) [PMID 33961781]; ZC3H18 (IntAct/BioGRID) [PMID 28514442, 33961781]; ZC3H7A (BioGRID) [PMID 34133714]; ZCCHC10 (BioGRID) [PMID 33961781]; ZHX1 (IntAct/BioGRID) [PMID 26186194, 28514442, 33961781]; ZNF140 (IntAct/BioGRID) [PMID 26186194, 28514442, 33961781]; ZNF76 (IntAct/BioGRID) [PMID 32296183]; ZRANB1 (BioGRID) [PMID 35944360].
WDR83 is in a complex with ALYREF (CORUM) [PMID 11991638]; AQR (CORUM) [PMID 11991638]; CACTIN (CORUM) [PMID 11991638]; CDC40 (CORUM) [PMID 11991638]; CDC5L (CORUM) [PMID 11991638]; CRNKL1 (CORUM) [PMID 11991638]; CWC15 (CORUM) [PMID 11991638]; CWC22 (CORUM) [PMID 11991638]; CWC27 (CORUM) [PMID 11991638]; DDX23 (CORUM) [PMID 11991638]; DDX41 (CORUM) [PMID 11991638]; DDX5 (CORUM) [PMID 11991638]; DHX35 (CORUM) [PMID 11991638]; DHX38 (CORUM) [PMID 11991638]; DHX8 (CORUM) [PMID 11991638]; EFTUD2 (CORUM) [PMID 11991638]; EIF4A3 (CORUM) [PMID 11991638]; ESS2 (CORUM) [PMID 11991638]; FRG1 (CORUM) [PMID 11991638]; GPATCH1 (CORUM) [PMID 11991638]; HNRNPA1 (CORUM) [PMID 11991638]; HNRNPA2B1 (CORUM) [PMID 11991638]; HNRNPA3 (CORUM) [PMID 11991638]; HNRNPC (CORUM) [PMID 11991638]; HNRNPF (CORUM) [PMID 11991638].
WDR83 is in a complex with HNRNPH1 (CORUM) [PMID 11991638]; HNRNPK (CORUM) [PMID 11991638]; HNRNPM (CORUM) [PMID 11991638]; HNRNPR (CORUM) [PMID 11991638]; HNRNPU (CORUM) [PMID 11991638]; ISY1 (CORUM) [PMID 11991638]; LSM2 (CORUM) [PMID 11991638]; LSM3 (CORUM) [PMID 11991638]; MAGOH (CORUM) [PMID 11991638]; MTREX (CORUM) [PMID 11991638]; PABPC1 (CORUM) [PMID 11991638]; PLRG1 (CORUM) [PMID 11991638]; PNN (CORUM) [PMID 11991638]; PPIE (CORUM) [PMID 11991638]; PPIL1 (CORUM) [PMID 11991638]; PPIL3 (CORUM) [PMID 11991638]; PPWD1 (CORUM) [PMID 11991638]; PRP4K (CORUM) [PMID 11991638]; PRPF19 (CORUM) [PMID 11991638]; PRPF6 (CORUM) [PMID 11991638]; PRPF8 (CORUM) [PMID 11991638]; RALY (CORUM) [PMID 11991638]; RBM22 (CORUM) [PMID 11991638]; RBM8A (CORUM) [PMID 11991638]; RBMX (CORUM) [PMID 11991638].
WDR83 is in a complex with SART1 (CORUM) [PMID 11991638]; SF3A1 (CORUM) [PMID 11991638]; SF3A2 (CORUM) [PMID 11991638]; SF3A3 (CORUM) [PMID 11991638]; SF3B1 (CORUM) [PMID 11991638]; SF3B2 (CORUM) [PMID 11991638]; SF3B3 (CORUM) [PMID 11991638]; SLU7 (CORUM) [PMID 11991638]; SNRNP200 (CORUM) [PMID 11991638]; SNRNP40 (CORUM) [PMID 11991638]; SNRPA1 (CORUM) [PMID 11991638]; SNRPB (CORUM) [PMID 11991638]; SNRPB2 (CORUM) [PMID 11991638]; SNRPD1 (CORUM) [PMID 11991638]; SNRPD2 (CORUM) [PMID 11991638]; SNRPD3 (CORUM) [PMID 11991638]; SNRPE (CORUM) [PMID 11991638]; SNRPF (CORUM) [PMID 11991638]; SNRPG (CORUM) [PMID 11991638]; SNW1 (CORUM) [PMID 11991638]; SRRM1 (CORUM) [PMID 11991638]; SRRM2 (CORUM) [PMID 11991638]; SRSF1 (CORUM) [PMID 11991638]; SYF2 (CORUM) [PMID 11991638]; SYNCRIP (CORUM) [PMID 11991638].
WDR83 is in a complex with TFIP11 (CORUM) [PMID 11991638]; U2AF1 (CORUM) [PMID 11991638]; XAB2 (CORUM) [PMID 11991638]; ZCCHC8 (CORUM) [PMID 11991638].